Organism: Homo sapiens
Source: miEAA, miRTarBase mature

microRNAs (17):
hsa-miR-6516-5p, hsa-miR-3689d, hsa-miR-6880-5p, hsa-miR-6134, hsa-miR-6737-3p, hsa-miR-665, hsa-miR-6840-3p, hsa-miR-106b-5p, hsa-miR-7157-3p, hsa-miR-455-3p, hsa-miR-6807-5p, hsa-miR-6086, hsa-miR-6499-3p, hsa-miR-377-5p, hsa-miR-7847-3p, hsa-miR-5008-3p, hsa-miR-6851-5p

microRNA set: OPRK1
